Catechin
Mus musculus, miEAA, SM2miR mature

microRNAs (31):
- mmu-let-7f-1-3p
- mmu-miR-125a-3p
- mmu-miR-128-3p
- mmu-miR-133a-3p
- mmu-miR-133b-3p
- mmu-miR-139-3p
- mmu-miR-144-3p
- mmu-miR-190b-5p
- mmu-miR-191-3p
- mmu-miR-1a-3p
- mmu-miR-200c-3p
- mmu-miR-212-3p
- mmu-miR-291b-5p
- mmu-miR-296-5p
- mmu-miR-298-5p
- mmu-miR-302a-3p
- mmu-miR-30b-3p
- mmu-miR-30c-1-3p
- mmu-miR-324-5p
- mmu-miR-374b-3p
- mmu-miR-374b-5p
- mmu-miR-376b-5p
- mmu-miR-451a
- mmu-miR-455-5p
- mmu-miR-466c-5p
- mmu-miR-467b-3p
- mmu-miR-486a-5p
- mmu-miR-487b-3p
- mmu-miR-680
- mmu-miR-697
- mmu-miR-99b-5p
